Organism: Homo sapiens
Source: miEAA, miRTarBase mature

microRNAs (35):
hsa-miR-1247-3p, hsa-miR-612, hsa-miR-6512-3p, hsa-miR-4725-5p, hsa-miR-6516-5p, hsa-miR-455-3p, hsa-miR-4252, hsa-miR-339-5p, hsa-miR-25-5p, hsa-miR-10b-5p, hsa-miR-5694, hsa-miR-10a-5p, hsa-miR-5699-3p, hsa-miR-6086, hsa-miR-4793-3p, hsa-miR-6860, hsa-miR-3187-5p, hsa-miR-6849-3p, hsa-miR-4537, hsa-miR-939-3p, hsa-miR-1285-3p, hsa-miR-661, hsa-miR-5189-5p, hsa-miR-508-5p, hsa-miR-377-5p,
hsa-miR-658, hsa-miR-589-3p, hsa-miR-6720-5p, hsa-miR-6499-3p, hsa-miR-335-5p, hsa-miR-3667-5p, hsa-miR-7703, hsa-miR-196a-3p, hsa-miR-766-3p, hsa-miR-4421

microRNA set: LPIN3
